Disease: Mitochondrial DNA depletion syndrome, encephalomyopathic form with renal tubulopathy
Species: Homo sapiens
Database: Orphanet rare diseases and associated genes
Description: A rare mitochondrial DNA depletion syndrome characterized by neonatal or infantile onset of hypotonia, failure to thrive, global developmental delay, and persistent lactic acidosis. The disease course is variable and ranges from intractable diarrhea and respiratory failure with fatal outcome in early infancy to a milder phenotype with survival into childhood. Additional reported features include sensorineural hearing loss, microcephaly, seizures, pigmentary retinopathy, and renal tubulopathy.
Identifier: ORPHA:255235
Parent terms: is a Mitochondrial DNA depletion syndrome, encephalomyopathic form; is a Rare syndromic intellectual disability without multiple congenital anomalies/dysmorphic syndrome

Associated genes (1):
- RRM2B (ribonucleotide reductase regulatory TP53 inducible subunit M2B): disease-causing germline mutation(s), PMID:24741716
